regulation of heterochromatin formation
Caenorhabditis elegans, Gene Ontology annotations

Any process that modulates the frequency, rate, extent or location of heterochromatin formation.

Identifier: GO:0031445
Synonyms: regulation of heterochromatin assembly
Parent terms: is a regulation of gene expression; is a regulation of heterochromatin organization
Regulates: regulates heterochromatin formation
Child terms with annotated genes: regulation of regulatory ncRNA-mediated heterochromatin formation (4); negative regulation of heterochromatin formation (4); regulation of rDNA heterochromatin formation (1)
Aspect: biological process
Evidence codes: IBA biological aspect of ancestor; IMP mutant phenotype

Genes annotated directly (2):
- athp-2 (Bromodomain adjacent to zinc finger domain protein 1A): involved in, IBA
- lex-1 (Tat-binding homolog 7): involved in, IMP PMID:17618463

Further genes annotated to more specific terms (5):
M02B7.2, R02D3.8, crn-4, eri-1, dao-5
